spondylocostal dysostosis 6
Homo sapiens, Alliance of Genome Resources disease annotations

A spondylocostal dysostosis that has material basis in homozygous or compound heterozygous mutation in the RIPPLY2 gene on chromosome 6q14.2.

Identifier: DOID:0112360
Synonyms: RIPPLY2-related condition; SCDO6; spondylocostal dysostosis 6, autosomal recessive
Parent terms: is a Spondylocostal Dysostosis, Autosomal Recessive
Evidence codes: IAGP association of genotype and phenotype; IEA electronic annotation

Associated genes (1):
- RIPPLY2 (ripply transcriptional repressor 2): implicated via orthology, IEA based on Ripply2 (Mmu) | implicated, IAGP
